# imaginal disc epithelial cell

Organism: Drosophila melanogaster
Source: FlyBase phenotype annotations (phenotypic class, or the anatomical structure affected)

A columnar epithelial cell with distinct apical-basal polarity. The apical surface has microvilli with dense plaques at their tips. A cortical network (ring) of actin filaments underlies the apical surface, extends into the microvilli and is associated with a zonula adherens which encircles each cell. Below this is a broad region of pleated sheet type septate junctions connecting all lateral surfaces to adjacent cells. Plaque-like gap junctions occur mainly interspersed among septate junctions and, at a lower frequency, below them. Small, sparsely distributed hemidesmosomes attach these cells to the underlying basal lamina.

Genes whose perturbation gives this phenotype (7):
- Dark (Death-associated APAF1-related killer): Dark<82> (somatic clone) PMID:17682052; Dark<SH0173> (somatic clone) PMID:17682052; Dark<CD4> (somatic clone) PMID:17682052
- Dronc (Death regulator Nedd2-like caspase): Dronc<51> (somatic clone) PMID:17682052
- Hipk (Homeodomain interacting protein kinase): Hipk<w.D1> (somatic clone) PMID:17682052
- Hrs (Hepatocyte growth factor regulated tyrosine kinase substrate): Hrs<D28> (somatic clone) PMID:24718108
- RpS23 (Ribosomal protein S23): RpS23<R67K> (decreased number, somatic clone) PMID:33495632
- Stam (Signal transducing adaptor molecule): Stam<2L2896> (somatic clone) PMID:24718108
- Vps15 (Vacuolar protein sorting 15): Vps15<5> (somatic clone) PMID:29084199

Further genes annotated to more specific terms (13):
- Cirl (Calcium-independent receptor for alpha-latrotoxin)
- promL (prominin-like)
- svp (seven up)
- aos (argos)
- Dis3l2 (Dis3 like 3'-5' exoribonuclease 2)
- disp (dispatched)
- sdk (sidekick)
- ecd (ecdysoneless)
- sev::tor
- Egfr::tor
- sty (sprouty)
- lqf (liquid facets)
- sno (strawberry notch)

Identifier: FBbt:00007108
Parent terms: is a larval epithelial cell; part of disc epithelium proper
Child terms with annotated genes: mystery cell (8); epithelial cell of eye-antennal disc (1); epithelial cell of wing disc (4)
